HS939T
Homo sapiens, Harmonizome dataset CCLE Cell Line Gene CNV Profiles

Set type: cell line
Association: gene-cell line associations by copy number variation of gene across cell lines
Measurement: copy number variation by microarray

High copy number (16):
NR5A2, HLA-DQA1, ARHGAP19-SLIT1, SLIT1, CHEK2P2, YY1AP1, IRGM, CCND2, MIR1281, EP300, L3MBTL2, LOC391322, GSTT1, GSTTP2, MAGI1, LIN28B-AS1

Low copy number (458):
RBFA, NUBPL, EHD4, SHF, MAST2, KCNN3, ADAMTS12, PPP2R5E, IL4R, GLB1, TRAPPC9, CARD19, DGAT2L6, DTWD1, USP50, HDC, GABPB1-IT1, USP8, DCAF13P3, AP4E1, ELL3, PIN4P1, SERINC4, SERF2, MIR1282,
SERF2-C15ORF63, HYPK, TRPM7, DISP2, PHGR1, PAK6-AS1, CCDC9B, PAK6, ANKRD63, PLCB2, GOLM2, MAP1A, PDIA3, CATSPER2P1, MYEF2, CTXN2, SLC24A5, EID1, FGF7, EPB42, LCMT2, TUBGCP4, MAPDA, ZSCAN29, MIR4712,
GABPB1-AS1, SPPL2A, SLC27A2, DLL4, VPS18, CHAC1, RHOV, WDR76, MFAP1, SPINT1, IVD, KNSTRN, AFG2B, GATM, TRIM69, SLC28A2, TMCO5A, MRPL42P5, RPUSD2, BAHD1, CHST14, EIF3J-DT, EIF3J, CTDSPL2, STARD9,
CDAN1, TTBK2, LRRC57, HAUS2, CAPN3, SNAP23, ZNF106, THBS1, BUB1B, SRP14, SRP14-DT, MIR627, CCNDBP1, TMEM62, DUT, CEP152, SECISBP2L, TP53BP1, LINC02915, PPP1R14D, TGM7, BLOC1S6, COXFA4L3, MIR147B, SLC30A4,
NUTM1, EMC4, LPCAT4, TMEM87A, VPS39, GANC, GTF2H2, UBR1, GCHFR, ZFYVE19, RAD51, RMDN3, RAD51-AS1, C15orf62, DNAJC17, KNL1, ZWINT, GPR176, FRMD5, GABPB1, TSLIG3B, RASGRP1, LINC02694, EMC7, PGBD4,
INO80, LTK, LOC441666, RPAP1, JMJD7, MIR4310, JMJD7-PLA2G4B, PLA2G4B, TERB2, SQOR, HMGN2P46, GJD2, ACTC1, TMCO5B, NOP10, EXD1, PPIP5K1, NDUFAF1, CHP1, OIP5-AS1, LOC647859, SPRED1, SMARCB1, CCDC32, BMF,
FSIP1, ARHGAP24, PGBD3, FAM170B, TMEM273, DRGX, SLC18A3, MIR4294, C10orf71, RPL13AP5, LRRC18, VSTM4, MAPK8, PLA2G4D, TGM5, CHRM5, ITPKA, ACTR3BP5, MTRNR2L5, TYRO3, LINC00999, SORD, ZNF33B, LOC145845, GALK2,
MIR4716, COPS2, NDUFAF4P1, DKK1, SLC12A6, RTF1, MBL2, CKMT1B, CSNK1A1P1, NUSAP1, OIP5, BMS1, LINC00839, MIR5100, ERCC6, FAM170B-AS1, KLF7, SHC4, ATP8B4, DUOX1, DUOXA2, DUOXA1, DUOX2, PATL2, MIR626,
MGA, SEPTIN7P9, MAPKBP1, ZNF37BP, SPG11, ZNF770, PRKG1-AS1, KATNBL1, A1CF, ASAH2B, WDFY4, PARGP1, MEIS2, ZNF239, ZNF32-AS2, ZNF485, ZNF32-AS3, ZNF32-AS1, ZNF32, ZNF487, CSGALNACT2, GDF10, CHAT, HSD17B7P2, ZFAND4,
EIF2AK4, NCOA4, CDIN1, LOC100130539, FBN1, B2M, CXCL12, MSMB, AGAP7P, FAM227B, SPTBN5, ANKRD30BP3, MIR3156-1, RSU1P2, ZNF22-AS1, DEPP1, ZNF22, OR13A1, AQR, FXYD4, FAM133CP, CISD1, LINC00619, HNRNPA3P1, GDF2,
LINC00841, MIR3924, LOC100129055, ZNF33A, SLC12A1, PARG, RASSF4, TFAM, OGDHL, C10orf53, ZNF25, TMEM72, PLA2G4E, AVEN, HNRNPF, UBE2D1, IPMK, ZNF488, ZNF37A, HEY2, HDDC2, PHYHIPL, LOC643623, C6orf58, RNF146,
KIAA0408, MTCL3, RSPO3, ZNF33BP1, CLVS2, FABP7, SMPDL3A, STX7, RNF217-AS1, ALOX5, TAAR3P, TAAR5, SNORD100, RPS12, SLC18B1, SNORA33, SNORD101, LINC00326, HINT3, TAAR8, TAAR6, TRMT11, ECHDC1, ZNF248, CENPW,
PTEN, CTSLP2, LINC00840, MTRNR2L7, TCF21, LINC01312, VNN2, VNN3P, GJA1, NMBR, TAAR1, TAAR2, TAAR9, BCLAF1, MTFR2, SERINC1, FAM13C, RNF217, MIR3662, TUBB8, MIR4465, TMEM72-AS1, TMEM244, ZNF630, SSX6P,
ARHGAP18, VNN1, MIR3668, PEX3, ADAT2, FUCA2, HYMAI, SF3B5, HSF2, BICC1, VTA1, LINC01010, SMLR1, ALDH8A1, HMGA1P7, SLC2A12, CITED2, NHSL1-AS1, CCDC28A, FRMPD2, LOC100132735, LINC01277, CATSPER2, LINC01013, SLC35D3,
PLA2G4F, IL22RA2, OLIG3, CCN2, CSTF2T, OR2A4, CTAGE9, ENPP1, LOC285740, LTV1, WWOX, LOC645434, TPD52L1, THEMIS, ARG1, ADGRG6, MYB, ABRACL, REPS1, RBP3, LOC100507462, STRC, LOC100130476, MED23, NHEG1,
PBOV1, ENPP3, ZC2HC1B, STX11, PDE7B, PERP, HEBP2, MIR3145, LOC153910, ECT2L, TBPL1, MIR605, HECA, RBMY2FP, TTTY5, AHI1-DT, FMN1, SAMD3, TNFAIP3, IL20RA, PLAGL1, ITGB1, RAB32, KATNBL1P6, AGAP6,
AKAP7, CKMT1A, MIR4683, FZD8, RASGEF1A, AHI1, MIR3692, MTRF1L, MYCT1, FBXO5, VIP, PEX7, EPM2A, ARFGEF3, FBXO30, DCPH1, RMND1, ZBTB2, GJD4, PHACTR2, L3MBTL3, HIVEP2, LINC00838, MIR4466, GALNT18,
SEMA6D, SLC39A14, CREM, LOC285762, NHSL1, AKAP12, ADGB, HBS1L, TMEM242, ZEB1-AS1, ARHGAP12, NOX3, TBC1D32, CUL2, RGS17, IYD, CLDN20, TFB1M, SERAC1, ULBP3, RAET1E, RAET1G, ULBP2, ULBP1, RAET1K,
LRP11, LYZL1, PTCHD3P1, LOC100507557, CCDC7, GTF2H5, FAM184A, KIF5B
